High mobility group protein B1 (HMGB1)
Therapeutic Target Database, literature-reported target

Gene: HMGB1
Synonyms: High mobility group protein 1; High mobility group box chromosomal protein 1; HMG1; HMG-1
Function: In the nucleus is one of the major chromatin-associated non-histone proteins and acts as a DNA chaperone involved in replication, transcription, chromatin remodeling, V(D)J recombination, DNA repair and genome stability. Proposed to be an universal biosensor for nucleic acids. Promotes host inflammatory response to sterile and infectious signals and is involved in the coordination and integration of innate and adaptive immune responses. In the cytoplasm functions as sensor and/or chaperone for immunogenic nucleic acids implicating the activation of TLR9-mediated immune responses, and mediates autophagy. Acts as danger associated molecular pattern (DAMP) molecule that amplifies immune responses during tissue injury. Released to the extracellular environment can bind DNA, nucleosomes, IL-1 beta, CXCL12, AGER isoform 2/sRAGE, lipopolysaccharide (LPS) and lipoteichoic acid (LTA), and activates cells through engagement of multiple surface receptors. In the extracellular compartment fully reduced HMGB1 (released by necrosis) acts as a chemokine, disulfide HMGB1 (actively secreted) as a cytokine, and sulfonyl HMGB1 (released from apoptotic cells) promotes immunological tolerance. Has proangiogdenic activity. May be involved in platelet activation. Binds to phosphatidylserine and phosphatidylethanolamide. Bound to RAGE mediates signaling for neuronal outgrowth. May play a role in accumulation of expanded polyglutamine (polyQ) proteins such as huntingtin (HTT) or TBP. Multifunctional redox sensitive protein with various roles in different cellular compartments.

Drugs by highest clinical status
Investigative: 2-Sulfhydryl-Ethanol (inhibitor)
